PD228695
Homo sapiens, Probes & Drugs

Targets (5):
- DNAB: biochemical pActivity 4.52
- L3MBTL1 (L3MBTL histone methyl-lysine binding protein 1): biochemical pActivity 5.6
- MAPT (microtubule associated protein tau): biochemical pActivity 5.1
- RAD51 (RAD51 recombinase): biochemical pActivity 5.01
- RORC (RAR related orphan receptor C): biochemical pActivity 4.65
